Organism: Macaca mulatta
Source: Gene Ontology annotations
Aspect: biological process
Evidence codes: IBA biological aspect of ancestor; IEA electronic annotation

Genes annotated directly (1):
- CSF3 (colony stimulating factor 3): involved in, IBA

Genes annotated directly: involved in, IEA (14):
- ARID3C (AT-rich interaction domain 3C)
- BMP4 (bone morphogenetic protein 4)
- CD4 (CD4 molecule)
- CSF2 (colony stimulating factor 2)
- GATA3 (GATA binding protein 3)
- IFNG (interferon gamma)
- IL15 (interleukin 15)
- IL33 (interleukin 33)
- IL33R (interleukin 33 receptor)
- NPM1 (nucleophosmin 1)
- SIRT1 (sirtuin 1)
- SOCS1 (suppressor of cytokine signaling 1)
- UCP2 (uncoupling protein 2)
- VEGFA (vascular endothelial growth factor A)

Further genes annotated to more specific terms (5):
- NR3C1 (nuclear receptor subfamily 3 group C member 1)
- NRROS (negative regulator of reactive oxygen species)
- QKI (QKI, KH domain containing RNA binding)
- APP (amyloid beta precursor protein)
- VPS54 (VPS54 subunit of GARP complex)

GO term: macrophage differentiation
The process in which a relatively unspecialized monocyte acquires the specialized features of a macrophage.
Identifier: GO:0030225
Synonyms: macrophage cell differentiation
Parent terms: is a myeloid leukocyte differentiation; is a mononuclear cell differentiation
Child terms with annotated genes: microglia differentiation (5)
